Organism: Homo sapiens
Source: Orphanet rare diseases and associated genes

Associated genes (1):
- PIK3CA (phosphatidylinositol-4,5-bisphosphate 3-kinase catalytic subunit alpha): disease-causing somatic mutation(s), PMID:22729224

Disease: Megalencephaly-capillary malformation-polymicrogyria syndrome
A rare developmental defect during embryogenesis that is characterized by growth dysregulation with overgrowth of the brain and multiple somatic tissues, with capillary skin malformations, megalencephaly (MEG) or hemimegalencephaly (HMEG), cortical brain abnormalities (in particular polymicrogyria), typical facial dysmorphisms, abnormalities of somatic growth with asymmetry of the body and brain, developmental delay and digital anomalies.
Identifier: ORPHA:60040
Parent terms: is a PIK3CA-related overgrowth spectrum disorder; is a Multiple congenital anomalies/dysmorphic syndrome-intellectual disability; is a PIK3CA-related overgrowth spectrum disorder with vascular malformation; is a Reticulated capillary malformation; is a Genetic skin vascular disorder; is a Genetic multiple congenital anomalies/dysmorphic syndrome-intellectual disability; is a Polymalformative genetic syndrome with increased risk of developing cancer; is a Rare capillary malformation with associated anomalies; is a Skin vascular disease
